microRNA set: aldehyde dehydrogenase [NAD(P)+] activity (GO:0004030)
Species: Mus musculus
Database: miEAA, GO Annotations indirect mature

microRNAs (6):
mmu-miR-466q, mmu-miR-467f, mmu-miR-6974-3p, mmu-miR-3110-3p, mmu-miR-466f-3p, mmu-miR-669c-3p
